response to xenobiotic stimulus
Arabidopsis thaliana, Gene Ontology annotations

Any process that results in a change in state or activity of a cell or an organism (in terms of movement, secretion, enzyme production, gene expression, etc.) as a result of a stimulus from a xenobiotic, a compound foreign to the organism exposed to it. It may be synthesized by another organism (like ampicilin) or it can be a synthetic chemical.

Identifier: GO:0009410
Parent terms: is a response to chemical
Child terms with annotated genes: cellular response to xenobiotic stimulus (5)
Aspect: biological process
Evidence codes: IBA biological aspect of ancestor; IGI genetic interaction; IMP mutant phenotype

Genes annotated directly (4):
- AHBP-1B (bZIP transcription factor family protein): acts upstream of or within, IGI with TGA6, OBF5 PMID:18984675 | involved in, IBA
- OBF5 (OCS-element binding factor 5): acts upstream of or within, IGI with TGA6, AHBP-1B PMID:18984675 | involved in, IBA
- SCL14 (SCARECROW-like 14): acts upstream of or within, IMP PMID:18984675
- TGA6 (TGACG motif-binding factor 6): acts upstream of or within, IGI with AHBP-1B, OBF5 PMID:18984675 | involved in, IBA

Further genes annotated to more specific terms (5):
- GGT4 (gamma-glutamyl transpeptidase 4)
- GT72B1 (UDP-Glycosyltransferase superfamily protein)
- KAT5 (peroxisomal 3-keto-acyl-CoA thiolase 2)
- PKT3 (peroxisomal 3-ketoacyl-CoA thiolase 3)
- PKT4 (peroxisomal 3-ketoacyl-CoA thiolase 4)
